Organism: Dictyostelium discoideum
Source: Gene Ontology annotations
Aspect: biological process
Evidence codes: IBA biological aspect of ancestor; IEA electronic annotation; ISS sequence or structural similarity

Genes annotated directly (6):
- vps26 (vacuolar protein sorting-associated protein 26): acts upstream of or within, ISS | involved in, IBA
- vps29 (metallophosphoesterase domain-containing protein): acts upstream of or within, ISS | involved in, IEA; IBA
- DDB_G0285901 (Vps53-like domain-containing protein): involved in, IEA; IBA
- vps35 (vacuolar sorting protein 35): acts upstream of or within, ISS | involved in, IEA; IBA
- vps54 (vacuolar protein sorting 54 family protein): involved in, IEA; IBA
- vps5 (Phox domain-containing protein): acts upstream of or within, ISS | involved in, IBA

Genes annotated directly: involved in, IBA (19):
DDB_G0276221, DDB_G0278227, DDB_G0279477, DDB_G0281353, DDB_G0281891, DDB_G0282873, DDB_G0285943, DDB_G0287445, DDB_G0290629, DDB_G0292878, DDB_G0293128, DDB_G0293284, DG1122, rab6, tmem50, vps52A, vps52B, vps52C, vps55

Genes annotated directly: involved in, IEA (5):
- DDB_G0278601 (RabGAP/TBC domain-containing protein)
- DDB_G0281709 (hypothetical protein)
- DDB_G0284973 (hypothetical protein)
- DDB_G0285655 (hypothetical protein)
- DDB_G0285711 (hypothetical protein)

Further genes annotated to more specific terms (6):
- trappc10-2 (trafficking protein particle complex subunit 10)
- DDB_G0280921 (Phox domain-containing protein)
- trappc2 (trafficking protein particle complex subunit 2)
- trappc2l (trafficking protein particle complex subunit 2-like protein)
- DDB_G0274803 (hypothetical protein)
- trappc10-1 (trafficking protein particle complex subunit 10)

GO term: retrograde transport, endosome to Golgi
The directed movement of membrane-bounded vesicles from endosomes back to the trans-Golgi network where they are recycled for further rounds of transport.
Identifier: GO:0042147
Synonyms: retrograde (endosome to Golgi) transport
Parent terms: is a endosomal transport; is a cytosolic transport
Child terms with annotated genes: early endosome to Golgi transport (6); late endosome to Golgi transport (1)
